NCIH889
Homo sapiens, Harmonizome dataset CCLE Cell Line Gene Mutation Profiles

Human small cell lung cancer cell line, established from a 69 years old caucasian female, derived from the lymph node, stage E carcinoma. (BRENDA Tissue and Enzyme Source Ontology, BTO_0005667)

Set type: cell line
Association: gene-cell line associations by mutation of gene in cell line
Measurement: gene mutation by hybrid capture sequencing

Genes (84):
- RASA1 (RAS p21 protein activator 1)
- BTG1 (BTG anti-proliferation factor 1)
- FGFR3 (fibroblast growth factor receptor 3)
- FZD1 (frizzled class receptor 1)
- ACACA (acetyl-CoA carboxylase alpha)
- HECW1 (HECT, C2 and WW domain containing E3 ubiquitin protein ligase 1)
- RYK (receptor like tyrosine kinase)
- LIMK2 (LIM domain kinase 2)
- TP53 (tumor protein p53)
- PDE4DIP (phosphodiesterase 4D interacting protein)
- TOX (thymocyte selection associated high mobility group box)
- ADAM17 (ADAM metallopeptidase domain 17)
- PMS1 (PMS1 homolog 1, mismatch repair system component)
- PAX3 (paired box 3)
- FLT1 (fms related receptor tyrosine kinase 1)
- EIF4E (eukaryotic translation initiation factor 4E)
- TRPS1 (transcriptional repressor GATA binding 1)
- RBPJ (recombination signal binding protein for immunoglobulin kappa J region)
- CREB3L2 (cAMP responsive element binding protein 3 like 2)
- NR1H2 (nuclear receptor subfamily 1 group H member 2)
- SIK3 (SIK family kinase 3)
- RPS6KL1 (ribosomal protein S6 kinase like 1)
- TEC (tec protein tyrosine kinase)
- MAP2K6 (mitogen-activated protein kinase kinase 6)
- LMTK1 (lemur tail kinase 1)
- PDK4 (pyruvate dehydrogenase kinase 4)
- LRP2 (LDL receptor related protein 2)
- ITPR2 (inositol 1,4,5-trisphosphate receptor type 2)
- POMK (protein O-mannose kinase)
- RGL4 (ral guanine nucleotide dissociation stimulator like 4)
- MAPKAPK3 (MAPK activated protein kinase 3)
- VEGFC (vascular endothelial growth factor C)
- TEX14 (testis expressed 14, intercellular bridge forming factor)
- GUCY2C (guanylate cyclase 2C)
- AKAP12 (A-kinase anchoring protein 12)
- BCL9 (BCL9 transcription coactivator)
- MTMR11 (myotubularin related protein 11)
- SOX2 (SRY-box transcription factor 2)
- RECQL4 (RecQ like helicase 4)
- AURKC (aurora kinase C)
- CIT (citron rho-interacting serine/threonine kinase)
- ZNF521 (zinc finger protein 521)
- DYRK1A (dual specificity tyrosine phosphorylation regulated kinase 1A)
- GRAMD1B (GRAM domain containing 1B)
- ILK (integrin linked kinase)
- ADGRG4 (adhesion G protein-coupled receptor G4)
- DLL1 (delta like canonical Notch ligand 1)
- LATS2 (large tumor suppressor kinase 2)
- SMURF2 (SMAD specific E3 ubiquitin protein ligase 2)
- PLCB2 (phospholipase C beta 2)
- MECOM (MDS1 and EVI1 complex locus)
- NCAM1 (neural cell adhesion molecule 1)
- MCM3AP (minichromosome maintenance complex component 3 associated protein)
- CYLD (CYLD lysine 63 deubiquitinase)
- HNF1A (HNF1 homeobox A)
- NACA (nascent polypeptide associated complex subunit alpha)
- MLLT6 (MLLT6, PHD finger containing)
- MLLT3 (MLLT3 super elongation complex subunit)
- KLK7 (kallikrein related peptidase 7)
- CLTCL1 (clathrin heavy chain like 1)
- PLAG1 (PLAG1 zinc finger)
- TTN (titin)
- LRP1B (LDL receptor related protein 1B)
- AAK1 (AP2 associated kinase 1)
- ADAM28 (ADAM metallopeptidase domain 28)
- FANCF (FA complementation group F)
- TNFRSF1A (TNF receptor superfamily member 1A)
- FLI1 (Fli-1 proto-oncogene, ETS transcription factor)
- AR (androgen receptor)
- KDM5A (lysine demethylase 5A)
- PPP3R1 (protein phosphatase 3 regulatory subunit B, alpha)
- MAF (MAF bZIP transcription factor)
- ETV1 (ETS variant transcription factor 1)
- PIK3C2G (phosphatidylinositol-4-phosphate 3-kinase catalytic subunit type 2 gamma)
- OBSCN (obscurin, cytoskeletal calmodulin and titin-interacting RhoGEF)
- EP300 (EP300 lysine acetyltransferase)
- PRKDC (protein kinase, DNA-activated, catalytic subunit)
- RAPGEF2 (Rap guanine nucleotide exchange factor 2)
- EPHA6 (EPH receptor A6)
- MAML3 (mastermind like transcriptional coactivator 3)
- MAP3K1 (mitogen-activated protein kinase kinase kinase 1)
- PRKAA2 (protein kinase AMP-activated catalytic subunit alpha 2)
- PREX2 (phosphatidylinositol-3,4,5-trisphosphate dependent Rac exchange factor 2)
- FN1 (fibronectin 1)
